# chemical compound accumulation: increased (3-hydroxypropionic acid)

Organism: Saccharomyces cerevisiae S288C
Source: Saccharomyces Genome Database phenotype annotations

Genes whose perturbation gives this phenotype (3):
- PMP1 (proteolipid ATPase): overexpression, classical genetics PMID:26149896
- ACC1 (acetyl-CoA carboxylase ACC1): overexpression, classical genetics, 60% increase in the content of 3-hydroxypropionic acid PMID:24803522; overexpression, classical genetics, 2.5-fold increase in the content of 3-hydroxypropionic acid PMID:24803522; overexpression, classical genetics, 3.5-fold increase in the content of 3-hydroxypropionic acid in the glucose phase, and 6-fold in the  PMID:24803522
- TPI1 (triose-phosphate isomerase TPI1): overexpression, classical genetics PMID:26149896

Parent terms: is a chemical compound accumulation: increased
